MK2i peptide
Homo sapiens, Harmonizome dataset CTD Gene-Chemical Interactions

Link: http://ctdbase.org/detail.go?type=chem&acc=C540575
Set type: chemical
Association: gene-chemical associations by manual literature curation
Measurement: association by literature curation

Genes (20):
- ZYX (zyxin)
- RPL27 (ribosomal protein L27)
- GLRX (glutaredoxin)
- FKBP1A (FKBP prolyl isomerase 1A)
- COL1A1 (collagen type I alpha 1 chain)
- GSTO1 (glutathione S-transferase omega 1)
- GSTM3 (glutathione S-transferase mu 3)
- CCN2 (cellular communication network factor 2)
- TGFB1 (transforming growth factor beta 1)
- HNRNPD (heterogeneous nuclear ribonucleoprotein D)
- ATP5MG (ATP synthase membrane subunit g)
- CALD1 (caldesmon 1)
- VDAC1 (voltage dependent anion channel 1)
- HNRNPA2B1 (heterogeneous nuclear ribonucleoprotein A2/B1)
- CALR (calreticulin)
- TPM4 (tropomyosin 4)
- NME1 (NME/NM23 nucleoside diphosphate kinase 1)
- BASP1 (brain abundant membrane attached signal protein 1)
- HSPB1 (heat shock protein family B (small) member 1)
- CRYAB (crystallin alpha B)
